GO term: all-trans-retinol dehydrogenase (NAD+) activity
Species: Mus musculus
Database: Gene Ontology annotations
Description: Catalysis of the reaction: all-trans-retinol--[retinol-binding protein] + NAD+ = all-trans-retinal--[retinol-binding protein] + H+ + NADH. Recognizes the substrate both in free form and when bound to cellular-retinol-binding-protein (CRBP1), but has higher affinity for the bound form.
Identifier: GO:0004745
Parent terms: is a alcohol dehydrogenase (NAD+) activity
Aspect: molecular function
Evidence codes: EXP inferred from experiment; IBA biological aspect of ancestor; IDA direct assay; IEA electronic annotation; IGI genetic interaction; IMP mutant phenotype; ISO sequence orthology; ISS sequence or structural similarity

Genes annotated directly (21):
- Adh1 (alcohol dehydrogenase 1 (class I)): enables, IGI with Rbp1 PMID:15193143; IBA; ISO; IEA
- Adh4 (alcohol dehydrogenase 4 (class II), pi polypeptide): enables, EXP PMID:17279314; IEA; ISS; ISO
- Adh6a (alcohol dehydrogenase 6A (class V)): enables, IBA
- Adh6b (alcohol dehydrogenase 6B (class V)): enables, IBA
- Adh7 (alcohol dehydrogenase 7 (class IV), mu or sigma polypeptide): enables, IDA (occurs in epidermis) PMID:3663136; IEA; ISS; IBA; 1 more
- Dhrs3 (dehydrogenase/reductase 3): enables, IMP PMID:24005908; IBA
- Dhrs7c (dehydrogenase/reductase 7C): enables, IDA PMID:21995425; IEA
- Dhrs9 (dehydrogenase/reductase 9): enables, IEA; ISS; IBA; ISO
- Hsd17b13 (hydroxysteroid (17-beta) dehydrogenase 13): enables, IEA; ISS; ISO
- Hsd17b6 (hydroxysteroid (17-beta) dehydrogenase 6): enables, EXP PMID:10537158; IEA; IBA; ISO
- Rdh1 (retinol dehydrogenase 1 (all trans)): enables, IDA PMID:11562362; IDA PMID:12855677; IBA; ISO
- Rdh10 (retinol dehydrogenase 10 (all-trans)): enables, IMP PMID:17473173; IEA; ISO; ISO PMID:12407145
- Rdh11 (retinol dehydrogenase 11): enables, ISS
- Rdh12 (retinol dehydrogenase 12): enables, IDA PMID:22621924; ISS; IEA; ISO
- Rdh16 (retinol dehydrogenase 16): enables, IDA PMID:11876656; IDA PMID:16223484; IDA PMID:9407098; IEA; 3 more
- Rdh5 (retinol dehydrogenase 5): enables, IDA PMID:10588954; IBA; IEA; ISO
- Rdh7 (retinol dehydrogenase 7): enables, IEA; IBA; ISO
- Rdh8 (retinol dehydrogenase 8): enables, IDA PMID:15755727; IBA
- Rdh9 (retinol dehydrogenase 9): enables, IDA PMID:11876656; ISO
- Sdr16c5 (short chain dehydrogenase/reductase family 16C, member 5): enables, IEA; ISS; IBA; ISO
- Sdr9c7 (4short chain dehydrogenase/reductase family 9C, member 7): enables, IBA; IEA; ISO

Genes annotated directly: enables, ISO (11):
Akr1c12, Akr1c13, Akr1c14, Akr1c18, Akr1c19, Akr1c20, Akr1c21, Akr1c6, Akr1cl, Rdh16f2, Rdh19

Shown not to apply (2):
- Akr1a1 (aldo-keto reductase family 1, member A1): enables, ISS
- Rdh19 : enables, IDA PMID:12855677
